microRNA set: inositol pentakisphosphate 2-kinase activity (GO:0035299)
Species: Homo sapiens
Database: miEAA, GO Annotations indirect mature

microRNAs (41):
- hsa-miR-103a-3p
- hsa-miR-122b-5p
- hsa-miR-125a-5p
- hsa-miR-125b-5p
- hsa-miR-1296-3p
- hsa-miR-1306-5p
- hsa-miR-139-5p
- hsa-miR-140-3p
- hsa-miR-15a-5p
- hsa-miR-15b-5p
- hsa-miR-16-5p
- hsa-miR-195-5p
- hsa-miR-211-3p
- hsa-miR-3065-3p
- hsa-miR-3120-3p
- hsa-miR-3133
- hsa-miR-3153
- hsa-miR-3163
- hsa-miR-3662
- hsa-miR-382-3p
- hsa-miR-424-5p
- hsa-miR-4319
- hsa-miR-4460
- hsa-miR-4668-5p
- hsa-miR-4725-5p
- hsa-miR-4727-3p
- hsa-miR-4773
- hsa-miR-497-5p
- hsa-miR-589-5p
- hsa-miR-590-3p
- hsa-miR-627-5p
- hsa-miR-6733-5p
- hsa-miR-6739-5p
- hsa-miR-6793-3p
- hsa-miR-6838-5p
- hsa-miR-6846-3p
- hsa-miR-6859-3p
- hsa-miR-7855-5p
- hsa-miR-7973
- hsa-miR-9-5p
- hsa-miR-924
